RNF40
Homo sapiens, Enrichr library BioPlex 2017

Set type: proteins that physically interact with the named protein or belong to its complex
Resource: http://bioplex.hms.harvard.edu/

Genes (18):
- COG6 (component of oligomeric golgi complex 6)
- DSN1 (DSN1 component of MIS12 kinetochore complex)
- HNRNPLL (heterogeneous nuclear ribonucleoprotein L like)
- IL36A (interleukin 36 alpha)
- INSYN2A (inhibitory synaptic factor 2A)
- MED21 (mediator complex subunit 21)
- MORC1 (MORC family CW-type zinc finger 1)
- NELL2 (neural EGFL like 2)
- NUP58 (nucleoporin 58)
- OIP5 (Opa interacting protein 5)
- OLFM2 (olfactomedin 2)
- SNAP29 (synaptosome associated protein 29)
- SNX32 (sorting nexin 32)
- TCP10L (t-complex 10 like)
- TEX13A (testis expressed 13A)
- WAC (WW domain containing adaptor with coiled-coil)
- WASHC3 (WASH complex subunit 3)
- ZNF232 (zinc finger protein 232)
